Organism: Homo sapiens
Source: miEAA, TransmiR Transcription factors precursor

microRNAs (41):
- hsa-mir-10396a
- hsa-mir-10397
- hsa-mir-1302-10
- hsa-mir-1302-3
- hsa-mir-135b
- hsa-mir-150
- hsa-mir-153-2
- hsa-mir-181c
- hsa-mir-181d
- hsa-mir-219a-1
- hsa-mir-219a-2
- hsa-mir-3169
- hsa-mir-3605
- hsa-mir-3648-2
- hsa-mir-3664
- hsa-mir-3714
- hsa-mir-4428
- hsa-mir-4488
- hsa-mir-4513
- hsa-mir-4519
- hsa-mir-4633
- hsa-mir-4708
- hsa-mir-4726
- hsa-mir-4734
- hsa-mir-548p
- hsa-mir-551b
- hsa-mir-5707
- hsa-mir-579
- hsa-mir-595
- hsa-mir-607
- hsa-mir-6073
- hsa-mir-6499
- hsa-mir-663a
- hsa-mir-6716
- hsa-mir-6827
- hsa-mir-6828
- hsa-mir-6859-3
- hsa-mir-7106
- hsa-mir-762
- hsa-mir-9-1
- hsa-mir-9898

microRNA set: PRDM14
